MDM2 (MDM2 proto-oncogene)
Homo sapiens, GTRD 20.06

Method: at least one ChIP-seq meta-cluster of the factor in the promoter, -1000 to +100 bp from the transcription start site

Bound genes (14):
AC142472.1, ADM, BRD2, ENSG00000181222, FTL, FUS, HEXIM1, IER3, INTS6, INTS6-AS1, KMT2A, SNX12, UBB, ZBTB4
